Organism: Homo sapiens
Source: miEAA, miRWalk Diseases mature

microRNAs (1):
hsa-miR-150-5p

microRNA set: Hyperglycemia
